# TAK1-dependent IKK and NF-kappa-B activation

Organism: Homo sapiens
Source: Harmonizome dataset Reactome Pathways 2024
Set type: pathway
Association: protein-pathway associations from curated pathways
Measurement: association by literature curation

Genes (44):
- AGER (advanced glycosylation end-product specific receptor)
- ALPK1 (alpha kinase 1)
- APP (amyloid beta precursor protein)
- CASP8 (caspase 8)
- CHUK (component of inhibitor of nuclear factor kappa B kinase complex)
- HMGB1 (high mobility group box 1)
- IKBIP (IKBKB interacting protein)
- IKBKB (inhibitor of nuclear factor kappa B kinase subunit beta)
- IKBKG (inhibitor of nuclear factor kappa B kinase regulatory subunit gamma)
- IRAK1 (interleukin 1 receptor associated kinase 1)
- IRAK2 (interleukin 1 receptor associated kinase 2)
- LRRC14 (leucine rich repeat containing 14)
- MAP3K7 (mitogen-activated protein kinase kinase kinase 7)
- N4BP1 (NEDD4 binding protein 1)
- NFKB1 (nuclear factor kappa B subunit 1)
- NFKB2 (nuclear factor kappa B subunit 2)
- NFKBIA (NFKB inhibitor alpha)
- NFKBIB (NFKB inhibitor beta)
- NKIRAS1 (NFKB inhibitor interacting Ras like 1)
- NKIRAS2 (NFKB inhibitor interacting Ras like 2)
- NLRC5 (NLR family CARD domain containing 5)
- NLRX1 (NLR family member X1)
- NOD1 (nucleotide binding oligomerization domain containing 1)
- NOD2 (nucleotide binding oligomerization domain containing 2)
- RELA (RELA proto-oncogene, NF-kB subunit)
- RIPK2 (receptor interacting serine/threonine kinase 2)
- RPS27A (ribosomal protein S27a)
- S100A12 (S100 calcium binding protein A12)
- S100B (S100 calcium binding protein B)
- SAA1 (serum amyloid A1)
- TAB1 (TGF-beta activated kinase 1 (MAP3K7) binding protein 1)
- TAB2 (TGF-beta activated kinase 1 (MAP3K7) binding protein 2)
- TAB3 (TGF-beta activated kinase 1 (MAP3K7) binding protein 3)
- TIFA (TRAF interacting protein with forkhead associated domain)
- TP53 (tumor protein p53)
- TRAF2 (TNF receptor associated factor 2)
- TRAF6 (TNF receptor associated factor 6)
- UBA52 (ubiquitin A-52 residue ribosomal protein fusion product 1)
- UBB (ubiquitin B)
- UBC (ubiquitin C)
- UBE2N (ubiquitin conjugating enzyme E2 N)
- UBE2V1 (ubiquitin conjugating enzyme E2 V1)
- USP14 (ubiquitin specific peptidase 14)
- USP18 (ubiquitin specific peptidase 18)

Link: https://reactome.org/PathwayBrowser/#/R-HSA-445989
